Gene list: PMC9533694-MOL2-16-3410-s006.xlsx-CircRNA Up mRNA Up TFs-Genelist
Species: Homo sapiens
Database: Enrichr library Rummagene signatures
Study: PMC9533694
Set type: gene sets mined from supplementary tables of open-access papers
Resource: https://rummagene.com/

Labelled up (65):
NANOGP1 HLA-DRB3 GJA1 TP53 TNFAIP2 PSD3 SH3PXD2A SAMD12 NRP2 TNFAIP3 KRT7 NPR1 TP63 TRIM2 PARM1 SUZ12 LRIG3 NDRG1 AR FOXP2 LAMC2 TXNIP WLS TNS4 LFNG
PITX1 APOL6 CAPN2 FBXO32 SOX2 PGM2L1 ALDH1A3 BHLHE41 CD109 LIF IGFBP5 TRIM38 RIPK4 SIGLEC15 KLF4 CYLD HS3ST5 SOX9 HLA-DRB4 ABLIM1 HLA-DRB5 DCBLD2 DUSP4 FUT9 BCAS1
SMAD4 NANOG ZNF462 GATA2 RAP2B ACP6 ADM CAPN13 BMPR1B NANOGP8 TRAK1 SEMA5A AQP3 LTBP2 HLA-DRB1
